# rno-miR-200a

Organism: Rattus norvegicus
Source: miRecords validated targets

Validated targets (2):
- Zeb1 (zinc finger E-box binding homeobox 1): PMID 19167416
- Zeb2 (zinc finger E-box binding homeobox 2): PMID 19167416, 19185571
